abnormally decreased coiling of foregut
Xenopus laevis, Xenbase phenotype annotations

Abnormal(ly) decreased coiling of foregut (Temporary definition).

Identifier: XPO:0115445

Genes whose perturbation gives this phenotype (2):
- sfrp5.L (secreted frizzled-related protein 5 L homeolog): morpholino injection PMID:18981481
- sfrp5.S (secreted frizzled-related protein 5 S homeolog): morpholino injection PMID:18981481
